# HP_ABNORMALITY_OF_THE_GLENOID_FOSSA

Organism: Homo sapiens
Source: MSigDB 2026.2.Hs, Human Phenotype Ontology

Abnormality of the glenoid fossa. An anomaly of the glenoid fossa, also known as the glenoid cavity, which is the articular surface of the scapula that articulates with the head of the humerus. [https://orcid.org/0000-0002-0736-9199]

Members (8):
DLK1, DYM, FGFR2, LMX1B, MEG3, ORC1, RTL1, SCARF2

Exact source: HP:0011912
